TG(20:0/22:5(4Z,7Z,10Z,13Z,16Z)/20:2n6)
Homo sapiens, Harmonizome dataset HMDB Metabolites of Enzymes

Link: http://www.hmdb.ca/metabolites/HMDB46062
Set type: metabolite
Association: protein-metabolite associations by manual literature curation
Measurement: association by literature curation

Genes (34):
APOA1 APOA4 APOA5 APOB APOC3 APOE CD36 CEL CES1 CETP CPT1A CPT1B CPT2 DGAT1 DGAT2 LIPA LIPC LIPE LIPF LIPG LPL MGLL MOGAT1 MOGAT2 MOGAT3
MTTP P4HB PLB1 PNLIP PNLIPRP1 PNLIPRP2 PNPLA3 PNPLA4 SLC27A1
